Compound: REGORAFENIB
Species: Homo sapiens
Database: DGIdb

Targets (31):
- ABL1 (ABL proto-oncogene 1, non-receptor tyrosine kinase): inhibitor; ChEMBL, MyCancerGenomeClinicalTrial
- ARAF (A-Raf proto-oncogene, serine/threonine kinase): inhibitor; MyCancerGenome
- BRAF (B-Raf proto-oncogene, serine/threonine kinase): inhibitor; ChEMBL, GuideToPharmacology, JAX-CKB, MyCancerGenome, MyCancerGenomeClinicalTrial
- DDR2 (discoidin domain receptor tyrosine kinase 2): inhibitor; ChEMBL, MyCancerGenomeClinicalTrial
- EGFR (epidermal growth factor receptor): PharmGKB
- EPHA2 (EPH receptor A2): inhibitor; ChEMBL, MyCancerGenomeClinicalTrial
- FBXW7 (F-box and WD repeat domain containing 7): JAX-CKB
- FGFR1 (fibroblast growth factor receptor 1): inhibitor; ChEMBL, JAX-CKB, MyCancerGenomeClinicalTrial
- FGFR2 (fibroblast growth factor receptor 2): inhibitor; ChEMBL, JAX-CKB, MyCancerGenomeClinicalTrial, TALC
- FGFR3 (fibroblast growth factor receptor 3): JAX-CKB
- FLT1 (fms related receptor tyrosine kinase 1): inhibitor; ChEMBL, MyCancerGenome, MyCancerGenomeClinicalTrial, TALC
- FLT4 (fms related receptor tyrosine kinase 4): inhibitor; ChEMBL, MyCancerGenome, MyCancerGenomeClinicalTrial, TALC
- FRK (fyn related Src family tyrosine kinase): inhibitor; ChEMBL, MyCancerGenomeClinicalTrial
- KDR (kinase insert domain receptor): inhibitor; ChEMBL, GuideToPharmacology, MyCancerGenome, MyCancerGenomeClinicalTrial, TALC, TTD, TdgClinicalTrial
- KIT (KIT proto-oncogene, receptor tyrosine kinase): inhibitor; CGI, CIViC, ChEMBL, JAX-CKB, MyCancerGenome, MyCancerGenomeClinicalTrial, OncoKB, TALC, TTD
- KRAS (KRas proto-oncogene, GTPase): inhibitor; MyCancerGenomeClinicalTrial, OncoKB, PharmGKB
- MAP2K1 (mitogen-activated protein kinase kinase 1): JAX-CKB
- MAPK11 (mitogen-activated protein kinase 11): inhibitor; ChEMBL, MyCancerGenomeClinicalTrial
- NRAS (NRAS proto-oncogene, GTPase): JAX-CKB
- NTRK1 (neurotrophic receptor tyrosine kinase 1): inhibitor; ChEMBL, MyCancerGenomeClinicalTrial
- PDGFRA (platelet derived growth factor receptor alpha): inhibitor; CGI, CIViC, ChEMBL, MyCancerGenomeClinicalTrial
- PDGFRB (platelet derived growth factor receptor beta): inhibitor; ChEMBL, MyCancerGenome, MyCancerGenomeClinicalTrial, TALC
- PIK3CA (phosphatidylinositol-4,5-bisphosphate 3-kinase catalytic subunit alpha): JAX-CKB
- PTEN (phosphatase and tensin homolog): JAX-CKB
- RAF1 (Raf-1 proto-oncogene, serine/threonine kinase): inhibitor; ChEMBL, MyCancerGenome, MyCancerGenomeClinicalTrial
- RET (ret proto-oncogene): inhibitor; ChEMBL, JAX-CKB, MyCancerGenome, MyCancerGenomeClinicalTrial, TALC, TTD
- TEK (TEK receptor tyrosine kinase): inhibitor; ChEMBL, MyCancerGenomeClinicalTrial, TALC, TdgClinicalTrial
- VEGFA (vascular endothelial growth factor A): PharmGKB
- VHL (von Hippel-Lindau tumor suppressor): JAX-CKB
- YES1 (YES proto-oncogene 1, Src family tyrosine kinase): DTC
- ZHX2 (zinc fingers and homeoboxes 2): inhibitor; TALC
